Lymphocyte antigen 96 (LY96)
Therapeutic Target Database, literature-reported target

Gene: LY96
Synonyms: MD-2 protein; MD-2; LY96; ESOP-1
Function: Cooperates with TLR4 in the innate immune response to bacterial lipopolysaccharide (LPS), and with TLR2 in the response to cell wall components from Gram-positive and Gram-negative bacteria. Enhances TLR4-dependent activation of NF-kappa-B. Cells expressing both MD2 and TLR4, but not TLR4 alone, respond to LPS.

Drugs by highest clinical status
Investigative: 3-Hydroxy-Myristic Acid (inhibitor); Lauric Acid (inhibitor); MYRISTIC ACID (inhibitor)
